GO term: neutral L-amino acid transmembrane transporter activity
Species: Macaca mulatta
Database: Gene Ontology annotations
Description: Enables the transfer of neutral L-amino acids from one side of a membrane to the other. Neutral amino acids have side chains with no charge at pH 7.3.
Identifier: GO:0015175
Synonyms: neutral amino acid transmembrane transporter activity
Parent terms: is a amino acid transmembrane transporter activity
Child terms with annotated genes: 3-sulfino-L-alanine: proton, glutamate antiporter activity (2); beta-alanine transmembrane transporter activity (2); neutral L-amino acid:sodium symporter activity (6); L-valine transmembrane transporter activity (1); L-asparagine transmembrane transporter activity (4); L-glutamine transmembrane transporter activity (8); glycine transmembrane transporter activity (9); L-isoleucine transmembrane transporter activity (2); L-leucine transmembrane transporter activity (7); L-proline transmembrane transporter activity (7); L-threonine transmembrane transporter activity (1); alanine transmembrane transporter activity (14); L-cysteine transmembrane transporter activity (3); neutral L-amino acid:sodium:chloride symporter activity (1); broad specificity neutral L-amino acid:basic L-amino acid antiporter activity (1)
Aspect: molecular function
Evidence codes: IBA biological aspect of ancestor; IEA electronic annotation

Genes annotated directly (2):
- SLC7A9 (solute carrier family 7 member 9): enables, IEA; IBA
- SLC6A19 (solute carrier family 6 member 19): enables, IEA; IBA

Genes annotated directly: enables, IBA (6):
SLC1A2, SLC1A3, SLC1A5, SLC1A6, SLC1A7, SLC43A2

Genes annotated directly: enables, IBA; IEA (4):
SLC43A1 SLC7A10 SLC7A5 SLC7A8

Genes annotated directly: enables, IEA (5):
SLC1A4, SLC38A2, SLC3A2, SLC6A18, SLC6A20

Further genes annotated to more specific terms (25):
SLC36A1 SLC38A3 SLC6A6 SFXN1 SLC38A9 SLC38A6 SLC32A1 SLC38A7 SLC36A4 SLC38A4 SLC6A5 SLC36A3 SLC6A7 SLC38A1 SLC25A12 SLC6A15 SLC6A14 SLC25A38 SLC1A1 SLC7A4 SLC38A5 MFSD12 SLC25A13 SLC36A2 SLC6A9
